Organism: Homo sapiens
Source: TFLink, small- and large-scale evidence (part 2 of 2)

Targets, continued:
EIF4A2, PRKACB, LSM12, NME1, POLR1A, CD46, CEP120, MACF1, SBDS, HSP90B1, DHRS11, TMTC3, CD72, REV3L, SLC35H1, STARD4, HEXA, RPL22, XPC, RHOT1, PEX19, DHX38, MAP2K6, WDR3, POP5,
LDLR, GSTCD, CHAF1B, LIPE, ATP5F1A, P3H1, IL17RC, WWTR1, ZNF169, MIA3, CHKB-CPT1B, MAD1L1, RPF2, CCDC18, FEN1, TOP3B, LOC441493, USB1, PRDX5, RSBN1L, ETNK1, FBXL3, PTTG1, DHX29, NXNL2,
C1orf216, SMOC1, EIF4G3, STEAP3, ERVK3-1, PPM1F, CXXC1, PER1, SNRPD1, TIMM50, LFNG, PTAFR, DCAF1, CUL5, ZNF446, CLN8, KIF3A, KLC2, RIC8B, FKTN, HMOX2, TMEM92, MIDN, SDCCAG8, ZFAND6,
AEN, SIGMAR1, TPRA1, RSPH3, TMED8, SMAD5, ATXN7L2, ZNF627, ZNF599, ZNF852, NOC2L, DNAJB4, TINF2, DCUN1D2, ARPC4, ATG3, RB1CC1, EFTUD2, CTR9, KCTD13, SNED1, SERPINH1, SH2B3, USP25, PGM2,
AKT3, JRK, DEPDC7, OSGIN1, SEMA6A, UBXN7, GINS1, DSE, AMACR, TARS2, CBR1, RCHY1, ZSCAN21, CCDC102B, ANXA4, EI24, TMEM126A, ERO1B, CFL1, PSMD13, RAB3D, KRABD2, JUND, PSEN1, LNPEP,
NAGK, NEK2, MDC1, DERL1, TMEM165, GTF3C3, MOSMO, RBAK, NUP188, NSL1, FAR1, ARHGAP4, EXOC7, RNF14, EPB41L5, TMEM14A, SYN2, TMEM219, DDX10, GPRASP1, SYNJ2, TGS1, METTL8, SEPTIN11, IGDCC4,
HECTD2, VASH1, PSME3, DPP7, TLCD2, POLR2E, TUBG1, CFAP53, GABPB2, FNIP1, MTA3, DOCK4, ISOC2, CDK14, SDCBP, RPTOR, GALNT10, WDR20, RNPEP, MYO15B, UFD1, NIPAL4, DPP3, FMNL1, CCDC126,
SHISA5, CLIP4, NDUFA9, TTC12, DRG2, CDH24, MANEAL, C19orf12, TBL3, PPARD, THAP10, CAMLG, EAPP, MAF1, ATP5PF, ZNRF2, ZNF200, FLCN, ZNF546, HGH1, RTEL1-TNFRSF6B, MRPL50, KBTBD4, NUDT5, GPATCH2,
REPS1, SNX18, BTG1, PPP2R5B, FGFR1OP2, BTF3, CFAP298, MRPL1, TMEM232, CENPP, MTBP, FCHO2, PLEKHO1, G6PC3, TULP3, TCEA1, AP5M1, DAGLB, SOS2, LONP2, GSAP, LMNA, TM7SF3, SPATS2L, SLX4IP,
RNF7, TIMP2, UBTD2, STAM2, ZNF280D, UBE2D1, RPS15, USP45, ZCCHC7, MARS2, FBXO48, SLC35A1, PAICS, BEND3, TAF5, ELOC, DCTN6, CREB1, SLC38A10, MORF4L1, IQANK1, PIANP, OGA, SLC2A1, ATG7,
SMTN, SLC3A2, GLT8D1, MRM2, USP22, PIGL, MZT2A, RPP38, ERBB2, ZYG11B, BRD9, USP4, DDX21, GPX1, RPS4X, HIRA, NARF, PIGP, SERP1, TMEM8B, NARS1, SLC4A7, TXNDC11, TMBIM6, BAZ1A,
SLC25A25, ZNF322, C1orf174, MED14, NHSL3, AMDHD1, PNRC2, CDKL3, EMC1, PPP2R1B, MMACHC, ZNF182, SNRPB2, PACSIN2, TMEM255B, GPATCH3, SRRD, MEX3B, S100A16, TMEM35B, CAPN2, ARID5A, IRF2BP1, DHDDS, VIRMA,
OLA1, LSM8, CAPNS1, SET, CMTR1, NUCB1, TOMM22, DHCR24, PATL2, TUBGCP2, RBM26, DHX9, FAM24B, POGZ, BCLAF1, CEMP1, ZNF615, SIAH2, METTL26, LZTS3, REEP6, GAS6, SNAP47, CTDSPL2, FDXACB1,
MAPKBP1, PRP4K, DECR2, GOSR2, IP6K1, SNRNP70, JUNB, PLA2G6, SACM1L, STK4, ZNF81, UMAD1, SRP19, HIF1AN, CCNYL1, L3MBTL3, ATAD3B, GAS2L1, STX7, EHD4, POLR3B, U2AF1L4, VEGFB, POLH, SREK1IP1,
ZNF527, PAIP1, AANAT, ZNF345, TCERG1, CCDC127, EEF2, HSDL1, COPS7B, HCFC1R1, GPBAR1, RUSF1, HMGA1, GAA, VAT1, ZNF7, DDHD1, SMC2, ZBTB3, STK17B, RPS6, VARS1, SPTLC1, PDLIM2, PDCD2L,
KCNC4, RARS2, DAB2, C2CD5, SUMO3, TMX2, TRIP13, HSPA1B, GDF5, CARMIL3, GYS1, RBBP8, ALDH9A1, SPDYA, FSTL3, AHNAK, RBPJ, AHSA2P, LSM2, CIP2A, MAP4, KYAT1, EAF2, PABPC1, MUS81,
TAF1D, CTPS1, DNAJB9, MTCH1, FKBP3, ELOB, CEBPZ, CBFA2T2, CREBRF, FBL, EIF2AK3, HIP1R, ATP5IF1, STAM, ZSCAN12, MDGA2, ITGA3, DUSP8, NCBP1, FERMT2, FAM221B, MRPL27, C16orf46, SSB, STK17A,
ALDOC, DNAJC14, ARHGAP21, RAD54L, PLAG1, LSG1, H2AC18, HSPB6, COMMD2, CYTH3, AARS1, CRKL, PITPNB, NPRL3, SOS1, TSTD2, PGD, LYPD6, PPP6R1, AHI1, CBFB, POLE2, TMTC4, ENPP3, POLE4,
TMEM68, SV2A, TSPAN10, EPB41L3, ZNF641, ANXA6, TLN2, FAM217B, ULK1, MIB1, RABGGTB, CDKN1C, PSMD14, PDLIM7, GINS3, MPI, PHF14, APPL2, NEK8, MRPS28, NPRL2, AP4M1, LTBR, CSTF1, NCK2,
ZNF771, RPS19BP1, UGGT1, ZNF346, MYL11, WASHC5, CTNS, PCNX1, TMEM126B, TYW2, PRDX6, TWF1, POFUT2, MAP3K11, CLK1, CBARP, BET1, ZNF609, PPP4R3A, MCRIP2, RETSAT, CNNM2, SNX29, ETV4, ANKH,
ATP1A1, MUTYH, CFAP57, LAP3, RSBN1, CIZ1, RBBP5, MYC, RRM1, RELL1, EDRF1, PCNX4, AP3S2, SRSF11, CDC123, HGSNAT, LIN52, USP13, VTI1A, DCXR, RAB5IF, FBRS, MCF2L, POLG2, AHCTF1,
PAWR, CCDC137, PLAA, TATDN3, MARK4, SEPTIN9, PIGT, SOCS7, RRAGA, NAP1L4, PEX2, ZNF407, DNAAF10, STON2, LYPLA1, TRIM45, ZFAND1, NIPSNAP2, SPNS1, NPHP4, EXOSC5, RTRAF, USP24, UBL3, PCMTD2,
SPATA13, DOCK7, ABCF1, XPOT, PICALM, PFN2, MASTL, TM9SF3, TIMMDC1, VPS37C, ZSWIM3, AAAS, LIMA1, POLD1, B4GALT1, CAD, NMT2, BAMBI, CCT4, NSRP1, RMI2, ZMPSTE24, NBPF1, PRPF38B, MAN1A2,
TIMM9, PIGK, SPSB1, IQCK, PFKM, RNF168, COX6B1, RPAP3, CHCHD3, IVNS1ABP, SLC39A3, GANC, SECISBP2, SLC25A32, RAD23B, USP42, RPL37A, ZNF436, DLG2, TIGD2, DNAAF19, DPY30, NANP, KIAA0930, ZCWPW1,
RPS3, SF1, PSEN2, SIRT7, MAGIX, TGFB2, AP3M2, ZNF334, BTNL9, TTC3, TAF12, CXorf38, MTMR2, MRPS12, LRP3, LZTS2, FRMD5, PSMB4, PLEKHA5, DNAJA3, NR1D2, ZFP41, TRA2A, LETM1, AGER,
CHIC2, TM9SF4, CD40, MAGI3, DTX4, OSGEP, ZZZ3, LETMD1, RAB10, STYXL1, CBX7, CNOT12, TNRC6C, FBXO45, CYB561, FOXF1, ILKAP, GGNBP2, HEATR5A, SYNRG, PLEKHM3, COL6A2, YKT6, NUP42, METAP2,
MGST3, CD59, EEIG2, PPFIA3, SMAD7, OSBPL8, ACP6, PLAGL2, TOMM34, NEK9, ZKSCAN5, SUGP2, ZNF410, DNMBP, TMEM106B, GLIPR2, SMAGP, SAE1, NOP2, TSNAX-DISC1, GUSB, ZFR, NOP53, CNPY2, DDX28,
PRRC2B, BLTP2, RMC1, TMEM253, GLUD1, EMC2, NECAB3, OSBPL6, PLD1, ACTMAP, TSNAX, GCLC, ACP2, PARP9, NUDCD3, ZNF264, COQ7, TRIM44, ARF4, TMBIM1, TBC1D14, PELP1, CBR4, SAXO5, LACTB2,
GOLGA7, RPA3, KREMEN2, STIM2, TUBGCP6, TBC1D2B, NUP43, ZMYM2, ORC2, YTHDF2, MIA2, ZNF468, RFT1, FBXO22, EXOC3, CTNNAL1, RNF31, FYRD1, SRRM1, PABPN1, LPIN2, SEC14L1, HACD1, TMED5, ZNF143,
MCEE, SUMO1, KRI1, TBC1D24, SKA3, RAP2B, MYO9A, ZFAND2B, DYNC1LI1, ZNF587B, TMEM250, PSKH1, GRID1, SOX13, MYD88, SMC1A, CMC1, HNF4G, AUH, KIAA1143, CUX1, CS, NABP2, CLTA, ERCC5,
CUL2, PTPRS, GTF2H3, GRPEL1, ATF2, ADAM10, KCNH5, SPEF1, AASDHPPT, JAK2, HIF1A, CA2, SLU7, ATRAID, PLEKHH1, HEXIM2, SWI5, PSMB8, ESRP2, EDEM3, ARHGAP12, SLC22A4, CDK11A, SCAND3, MYG1,
PAM, SMUG1, CEMIP2, DDX19A, GPR21, UBA5, STRIP1, UBXN2A, MCMBP, PRNP, SLC25A33, AMDHD2, SS18L2, PPP2CA, NISCH, STOX1, TMCO1, DDX18, KIF20B, TANGO2, HFM1, PHYHIP, NEK11, CTDP1, RRN3,
NSFL1C, ANKLE2, LDAH, ZNF30, PPP5C, PSMB5, TSEN34, CCS, TRMT112, AASDH, BTBD10, KDM4A, SNRNP40, ARPIN-AP3S2, ATP6V1E1, PLAAT1, NAA25, RNF19A, EEPD1, BTBD19, DNMT3B, BMI1, RCBTB1, NR3C2, NUMB,
SPIN3, HINFP, PLEKHG2, GM2A, SLC6A8, BFSP1, NMD3, LPCAT4, NABP1, IMPA2, ADCY3, VDAC3, ABTB1, ZNF580, AIRIM, LRRC28, CPS1, UBR5, COL5A1, PSMD11, LENG8, PSMA2, PEX13, LRRC20, C19orf48P,
AFAP1, RPL11, NDUFS7, MTFR1, SAMD13, MAGT1, GCAT, MTIF2, PPIH, SLC9A5, ATG16L2, MRPL2, UBA1, RITA1, FDXR, CORO2A, HMGXB4, UBE2F-SCLY, LYPLAL1, ALKBH1, ERI2, UGP2, MAFK, SPART, C21orf58,
NOL8, AREL1, RPRD1B, DHRS1, CCDC87, CERS2, RTF2, KIF2A, RAB11FIP3, TRAPPC10, QPCTL, IFT140, CLEC16A, ARIH2OS, COPS3, FAM168A, RFESD, CDK2AP2, LNPK, PIGQ, TRPV1, EXD1, BRSK1, SIRT3, PPM1J,
SFMBT1, HTRA2, ZNF507, PSMB1, CFAP43, CRIM1, ISG20L2, AGK, RAPGEF3, RIMOC1, MAD2L2, STIM1, ASAP1, HRAS, B4GALNT4, DIAPH1, DLGAP4, SPAG9, IRF8, COTL1, DNAJC19, NDUFS3, MBD5, UFC1, NHERF1,
TAF8, PTK7, NADSYN1, SBNO2, PTOV1, LMTK2, SC5D, TRPM4, MEX3C, RAPGEF6, EMC10, CAV1, FADS1, IARS2, RHOQ, PPP4C, OAZ2, ELMOD3, PRR3, TMEM63B, PPP1R7, TENT4A, YWHAQ, SEC22B, TUBGCP5,
CABIN1, CCDC186, TRMT6, SLC9A1, SCAP, TOR2A, PLSCR3, SAXO1, SLC2A6, FAM117A, LRP2BP, TAF5L, ZNF451, ZKSCAN1, TOP6BL, SLC25A16, MRPS27, NBAS, RAC1, RAB11B, MICALL1, ASPHD2, EFCAB7, ZNF219, SRRM2,
CTBP2, SZRD1, RAB8B, PTAR1, VOPP1, ZC3HAV1, CEP72, OTULIN, DBF4B, MATR3, CADM1, SAYSD1, STAMBP, GINS4, CDC26, MAP3K13, MAP2K3, SINHCAF, WDR25, ABCC5, FANCA, TUBB, H2AZ1, TRNT1, RPL41,
STAP2, ATP5MF-PTCD1, TAF11, PDE7A, STARD7, RAB33B, VASP, AFDN, SLFN5, CCDC157, FSCN1, EEIG1, C1D, CEP152, CACNB1, RNF19B, SGO1, TOMM20L, TENT5B, PNN, GPBP1, DLD, ZNHIT1, TIMM8A, RIMS2,
SRD5A3, SLC33A2, DYRK1A, HK1, BABAM2, ZNF180, SNX30, NDUFC1, RAB22A, SMURF2, TUBB6, PSMA5, DNM1L, SBF1, TSG101, CCPG1, PACSIN3, COPA, TOPORS, RFK, UNC119, HOMER2, GGA2, NBR1, ZNF586,
MALT1, SUPV3L1, SHB, RIPK2, SF3B3, PTPN23, DUS1L, HIBADH, TIMM17A, WDR12, SAV1, UVRAG, XXYLT1, USP16, PNCK, GNAI2, CCDC25, AAK1, GFOD2, GPR180, CORO7, ATL2, DIABLO, POLR3GL, ZNF274,
PQBP1, FBXL12, AGFG1, PTP4A2, ARHGAP29, TRIM24, DDX59, MIEF1, EGLN2, PTPN12, SATB2, BCL6, ANKRD34A, TPM3, ARHGAP1, SLC25A26, ZC3H3, TSC22D4, SNRNP35, PAK2, THBS3, MARS1, LRRC49, RGS9BP, EEF1B2,
DRC4, PAPSS2, CYBC1, BCKDHA, GTPBP3, MSTO1, ANKRD27, ASF1B, RNF126, ARK2N, DDX39B, PITHD1, ATP6AP2, TMEM198, EAF1, GPAM, B3GNT3, MTRF1L, ZNF573, DTD2, CASC3, ORC4, ZNF550, PPARGC1B, GPAT4,
SLC38A12, ZBTB10, APP, IRF2BP2, ENKD1, RBIS, INO80C, TTK, ZNF280B, PNRC1, CDK5RAP1, NCOA6, POP7, ZNF557, PRDX3, SCMH1, ZNF707, DIAPH2, NIT2, EEF1AKMT3, LTBP3, ZNF554, AHDC1, INPP5E, TRAM1,
RHBDD2, SERBP1, BCAS2, YIF1A, PAQR8, ATP5F1B, ZNF84, SLC25A10, ANKMY2, TMEM222, RPL18, PIK3R2, MAP3K1, TUFT1, ZMAT2, RPS6KL1, MYO1C, EXD3, POLD2, NME4, MRPL47, GAN, LRRC45, CEP131, INO80B,
PUM2, COX15, JTB, NOXA1, HMGCR, EVI5, TPM2, TM9SF1, CWC15, BAIAP2, CCNT2, KHSRP, SARAF, TRAPPC2, HM13, ULBP3, SMARCD1, AKAP8L, FBXL13, EPN1, RPS24, BIRC5, INO80B-WBP1, ARID3B, CREBBP,
NNMT, EEA1, DDX56, STK36, SAMD8, NAA35, ZDHHC11, C5orf24, ETFRF1, RASGEF1C, KIRREL1, CBLB, CLDND1, AUP1, MCOLN2, TRAF6, PDZD11, MPHOSPH10, SLC61A1, ARL5A, HMBOX1, RHOBTB1, ABHD3, MRPL33, HILPDA,
SAP18, PIGM, TRIP4, ODR4, DHTKD1, DYRK3, SLC39A1, SEC11A, GTF2H5, STK25, POLR2D, TBC1D5, MAPK7, MIPOL1, RABL6, H2AC12, DNM1, RPIA, SPTBN2, SLC25A17, UQCRC2, QSOX2, MAP3K14, TCAF1, CCDC62,
TSTD1, WBP11, CUL7, CALM2, SEPTIN8, CEP95, RCOR3, INTS2, TXN, COQ8B, FCER1G, ID4, PPP2R2A, CHKB, NTM, PUS10, CDC50A, CTSZ, MIF4GD, ZNF83, PPP1CA, NKX2-5, ALDH2, MLH1, TSC2,
LZIC, RBM39, PINX1, CYB561A3, RTCB, RAP2A, VAMP8, CAAP1, SLC35D2, TMEM94, THADA, LTBP2, CUEDC1, PPP1R11, ATF5, TENT4B, WDSUB1, TMEM41B, ANKS6, FBXW9, ZBTB37, NUP160, TRAPPC12, PLAT, NUMBL,
MYO19, FAM114A2, YLPM1, PABPC4, LARS2, HNRNPU, CETN3, MAP3K2, STT3A, PCNT, GJC1, TIPRL, MRPL44, RUVBL2, PFKFB2, RAPGEF2, NOC4L, KCND1, C2orf42, REPIN1, JMJD6, MYL12A, EVC, KDM6A, NFATC2IP,
HSF5, ING1, BCDIN3D, C11orf98, ZNF703, WDR46, ACAP1, BROX, GTF3C2, MEGF8, FLAD1, MAGEA4, PHF8, FAM227A, CSNK1G1, KAT7, MORF4L2, MTERF4, SENP5, SLIRP, CASK, PRR5, DENND4A, PTS, B4GALT6,
ACVR2B, MINDY3, NKTR, KANK1, TMEM161A, HELQ, SNRNP48, MAGOH, H1-1, KATNB1, SEC24C, ZNF337, CHRAC1, CCSER2, DNAJB12, TECPR1, KDM4C, CDK16, B2M, FAABTP, SERPINE1, EIF5A, ABI1, ALG1, PPFIBP1,
TPM1, LMAN2, NLN, TMEM170A, CARD19, BUB1B, HSPA12A, LEPROTL1, RBM10, TEX38, POLR2B, RNF115, SMYD3, ZNF2, NRBF2, OVOL3, LRRIQ3, NUP54, TARDBP, ETFA, HAPLN3, PAM16, KLC4, SYNGAP1, VPS29,
PANX1, HUS1, DDX54, MAPKAPK2, TRIM14, KAT14, SPARC, CLASP2, CD47, CCDC57, DCAF13, FOSL1, SF3B6, D2HGDH, TMSB10, ITPR3, NSUN3, TREX1, YEATS2, ROBO1, EXOSC3, ALG13, CEP295, CASTOR3P, SCAI,
UBR2, MMD, GADD45A, ECPAS, MRRF, METTL6, NUP205, GFPT2, PLAC8, ADNP2, YBX2, NUBP1, ARL6, SLC16A6, PPHLN1, ASAH1, PRRG2, BRAP, ZNF778, ZBTB11, STX18, COX7A2, COPS2, CIMIP2B, DCTN5,
TBCD, SEC24D, ETHE1, WDR45B, NUP58, LBR, LRRC37B, NR1H3, NRIP3, BANP, NRXN3, ZBTB41, GRK3, AK5, CCDC51, KCTD10, PACRGL, BDH2, ZNF766, NT5C3B, NME2, MEN1, WDR90, MMRN2, UBE2V1,
TBCE, PPIP5K2, EIF2AK2, IL5RA, TASOR, TRAPPC2B, RSRC1, RFFL, CDR2L, RBM38, NOL11, UQCC2, PPP1R42, ZMYM6, PMEL, MED21, IFI6, GYG1, EEF2K, TSPYL2, SNRK, GOLGA4, MAP3K7, FAM174C, BTF3L4,
EBNA1BP2, SGTB, SUPT4H1, SEC61G, CNTROB, CILK1, TLX2, S100A11, VRK3, ARAP1, CLIC3, PFKFB3, UTP3, SMG8, ZC3H7B, TBPL1, ELK1, OBSCN, TMEM205, GPATCH8, SIDT2, STAG1, RHOB, CNOT10, NCSTN,
UNC45A, ANAPC1, YME1L1, RGS3, FOXRED2, SNX1, NASP, SERPINB8, OGFOD1, OGDH, ST6GALNAC6, ELMOD2, NCOA7, ENDOV, NUDT1, PSMF1, RWDD1, UBXN4, CMPK1, LUC7L, MLF2, TPMT, TOR1AIP1, FAM187A, NUDT13,
TBC1D17, IDH2, DZIP1, SRRT, SSR1, EIF2AK1, CDCA2, PPP1R10, SLC67A2, ZNF3, PEX12, PARK7, CDC6, PITPNM1, BBX, UBAP2, CCDC134, APEH, ZDHHC7, PIP5KL1, KCTD15, SDHAF1, DPH2, EDC4, RPL36A,
CDK5RAP3, ZDHHC4, PCBP4, TEFM, PFN4, TRIM25, ZDHHC21, EXO5, ARIH2, TBC1D32, NDUFV2, MINPP1, TAF9, PIK3CB, TVP23B, ANKRD36, PNLDC1, CEP250, HUWE1, SLC39A9, DET1, CERS5, CREM, R3HDM2, MYEF2,
GART, ALKBH4, PPP1R26, VSIG10L, ZNF747, HARBI1, CNTNAP1, MRPL32, MYBL1, EME1, ZNF160, BIRC6, SAC3D1, CSF1, RTKN2, STRAP, NCOR2, NFU1, SNRPA, RASA3, PARN, SYTL3, CLCN7, UBE2E3, BCAS3,
ZNF24, RAB5A, CPD, ABHD5, PLEKHO2, SNX33, MGAT3, LRRC8D, LRRC8B, VPS33B, FAM120B, NPHP3, RDH14, KHNYN, METTL9, TAF13, ZNF317, AGPS, NMNAT1, VWA7, RARG, EIF3E, ATPAF1, STX16-NPEPL1, IGHMBP2,
RTL10, IDH3B, NBEA, HMMR, UQCRQ, ENOSF1, PHIP, KLF13, KIF11, SH2D5, ATP6V1B2, DDX5, TSPYL5, EPRS1, MGAT5B, DKFZp434P228, SNU13, FLNA, ZNF706, SYNCRIP, BTG3, INF2, SLIRP-OT1, TAOK1, CNOT11,
NIT1, MYCBP, RACGAP1, BCAR3, HSF2BP, SLC29A3, ADPRHL1, TUT4, CAPZA1, LASP1, DDX55, SLC39A14, PPWD1, USP15, LRFN4, TAFAZZIN, FBXL7, SH3GLB2, MRPL13, LMBRD2, CASP2, SLC35D1, MTOR, ANKZF1, PPP3R1,
SPIDR, NGRN, RNF166, SCOC, PDLIM5, MAP2K1, EIF4ENIF1, EIF4H, NCKAP5L, TMEM167A, SLC38A2, TMEM14C, KDM8, MIER1, NCKIPSD, THAP8, FNBP4, B9D1, AMER1, INTS5, RPL6, PABIR2, TBCC, CPT1A, DESI2,
SGMS1, NACC2, H2AX, ARHGEF25, FADS3, TMEM138, ZFTRAF1, ZFYVE16, EDF1, DENND10, HERPUD1, MCCC2, PRPF19, SPAST, SPATS2, NUDT6, STAT2, NPC1, ZNF620, PPIL2, TNPO1, WTIP, DUSP22, IKZF2, TOM1,
R3HDM4, CDIP1, JPT2, ATL1, NECTIN1, PSD3, SNAPC3, DDX50, ANKRD37, PRKACA, ECM1, UTP18, GTPBP10, ALDOA, YPEL2, STX5, ZFAND2A, TMEM182, ZNF684, ACTN1, DNAJA1, ITGAX, WDR36, CARD9, RAG1,
HOXC9, CAB39, RBM5, RAB11FIP5, H3-3A, GRAMD1A, QRFPR, PPP6R2, HINT2, PTER, RCBTB2, ARHGEF17, SON, CRACD, MOCS2, CPEB3, MESP1, CISD3, PTPDC1, MTPAP, FGFR4, PCNX2, ASXL2, LMTK3, USE1,
MCTP1, ZMYND12, IMP4, PRRC1, ODAD4, CCDC93, GRK5, FTSJ3, ZBTB20, TBP, HMCES, GPRC5A, CCT2, PFDN5, DCAF7, ITPR2, SQLE, SMIM7, MADCAM1, PYROXD1, DUSP16, KMT5A, ACAP3, FTCD, PLXNB2,
SLC7A2, ZNF33B, ACSF3, GORASP2, CHST12, LAMTOR1, NFXL1, RIC8A, CERK, MRPL30, PTCD3, POLR2F, NUMA1, DBNL, NFIB, CAGE1, GATA4, KANSL2, MT1X, SUCLA2, TMEM268, DIMT1, UCKL1, MGAT1, G3BP2,
ZNF404, SLC1A3, RPL32, RPS9, GRK2, HDAC1, PDCD6IP, MIS18BP1, TACO1, PYGL, KIFC1, EEFSEC, DERA, TNFAIP8, PLK2, ANKRD50, MATCAP2, NDUFS2, ALX3, EPC2, TMA7, WNK3, RSL24D1, CHD4, RNF213,
HNRNPUL1, XPO7, HADH, DOCK1, ANAPC5, PAQR3, DCUN1D5, SIRT1, ANKRD13C, FLII, MCAM, PTBP1, SDHA, RPS21, PIGU, ATOSB, ATG13, BLM, MTFMT, ATL3, MRM3, TSPYL1, PLIN2, STEAP2, TPP2,
TFIP11, SCG5, H2BC4, LAYN, ZNF713, CHCHD7, FAM216A, ZNF511-PRAP1, ATAD2B, ACTB, PMPCA, TFAP2A, HNRNPDL, NUBPL, DCAKD, PRELID3B, TMEM134, NARS2, CDC45, TMEM127, YAE1, MEAF6, BDH1, CFDP1, CMTM7,
TTI1, USP47, SUPT20H, JOSD2, ZFP1, SEC62, CASP3, C1GALT1C1L, TBX3, MAN2C1, AGPAT2, MPP3, ZNF653, FAM50A, DTX3L, KBTBD3, MXRA7, MTMR10, DEPP1, ANKRD54, PUS7, ATIC, DGCR8, YRDC, RNF25,
PRMT2, CDNF, MRTFA, MINDY2, ZNF697, NTHL1, CLNS1A, ZFP91-CNTF, MRPS33, RPS27, G3BP1, RAD21L1, NONO, NUCB2, NXT1, CCDC88A, MORN1, TMOD3, BICD2, GEN1, PEX16, ABCD4, DONSON, ZNF320, SEC13,
G2E3, ACAD10, RPS20, NUP35, ARL1, ZNF667, SRSF7, NDUFAF1, CCT7, ZNF251, MPG, TKT, RPL18A, SDK2, ACAP2, ZNF335, RRP1, RPL30, KXD1, FBXO17, NUP133, ADGRD1, STN1, ZNF48, MRPS25,
RDH13, PHF21B, UBR1, LRRC71, PCOLCE2, BOLA1, TRIM58, ZNF146, RIF1, LRWD1, CD83, RPLP1, MRPS18B, RAD50, METTL22, NAV2, STK38L, DGUOK, UGDH, CRTAP, ATOX1, TRIB2, TBC1D20, DAP3, NRBP2,
SHPRH, ARFGEF2, CORO2B, ARPC2, POLR2K, ACTG1, SMG5, CHAC2, FBXO31, RXRA, CRAMP1, ANXA1, SGSM2, MTREX, LIN54, COL7A1, ZNF567, SUPT16H, UBA2, MCMDC2, EIF4E2, CAPZA2, ZC3HC1, MAN1A1, MND1,
UBL7, COL4A1, FARSA, TRUB2, GTF2E1, MED25, FAAP100, HYAL2, TMEM64, MAPK12, TPX2, RNF187, TAOK2, CLK2, ZNF646, LDHA, ABCB9, DCAF12, DDX47, ZFP64, GXYLT1, SEPTIN5, M6PR, ARL4A, AUNIP,
LRRC41, NUDT17, PHACTR2, DNAJC27, DDAH2, H3C1, UFL1, TAFA2, ENTR1, FZD1, MIOX, IKZF4, ZNF488, TLK2, UCP2, KANSL3, METTL16, HMOX1, NPL, PAIP2, HPS5, WASL, BRD2, MRPL58, SIPA1,
MEF2A, MBD1, ZCCHC2, YIPF6, SPOPL, MRPL48, PASK, MED17, PLGRKT, HERPUD2, EHMT1, IL5, TIMM44, MKNK2, HMG20A, GGCX, NUDC, KIF27, BRK1, RPS8, WIPI2, RASA1, GPATCH4, JKAMP, STAU1,
ICE2, RPL7A, ZNF318, LRRC8C, TPR, GRAMD1B, TFAM, STMN2, CD55, SFRP1, WDR53, TPRN, TBC1D10B, PSMG1, STK11, TMEM91, RBKS, GOLGA8B, RCN3, TRIM39, TPCN1, IRF9, ZNF511, SNAPC2, PRDM4,
SRSF1, ARPC1A, PYGB, IDNK, TK1, EXTL2, SLC24A1, AK2, CCNI, LSM14A, MCL1, KCTD5, BPNT2, CYP46A1, NDUFS1, TERF2, TMEM39B, MSANTD1, CNOT6L, STRADA, MRPS5, HOXA9, MRPL19, THAP7, GRB10,
EXT1, SENP1, ANP32A, UROS, C9orf85, MAPK8IP3, MDH1, ELAVL2, ACVR1, ALCAM, CALM3, MLH3, PRDM2, ZNF512B, PDE4A, H2BC21, PARP3, ZNF250, NIPBL, KIF14, REEP2, ESYT2, NKAIN4, MRPS18A, SLC35F6,
PARP1, C2orf68, GPATCH11, MCM5, PPP6R3, CYLD, LAG3, PSMD9, RLF, PRAF2, POLR2C, LARP1B, ROCK1, TUBA3C, NLGN1, AFTPH, HMGCL, ARPC1B, MTMR9, FBXW2, TMED1, BCAR1, PIGBOS1, SPTBN4, PRR7,
EPCAM, PRPF40B, KCTD11, LAMA5, RBM34, ZNF425, RGL2, RPS19, RAB6A, STK11IP, LATS1, DAG1, MPRIP, DEPDC5, ZNF343, SAT1, VPS26B, EIF3B, GUK1, MLYCD, UGCG, NUCKS1, UBE2D4, SYNE2, ZNF408,
EFCAB6, CPAP, TICRR, GORAB, LAMB2, SNRNP27, SLC15A4, CHD1, DNASE2, CILP2, TTC7A, ANKHD1-EIF4EBP3, KDSR, PIGZ, RPE, SYCE2, RHOC, IQCC, ANO10, MAML1, WWP2, OTUB1, RER1, CEP135, PIGB,
FBXO28, RASSF1, SRSF9, CALCOCO2, VSIG10, HSF1, IDE, ZNF329, PCBP1, SUPT6H, PAIP2B, RBM27, UBIAD1, ETS2, FBXO4, GAR1, SAFB, TCF25, NR1H2, PHLDB2, PIN1, NENF, TRAPPC1, ZNF41, MSANTD2,
BCAT2, MRPS10, BRMS1, VSIG8, CCDC7, PRPF3, WDR41, ARPC3, SCAF1, DYNLT2B, PARP16, SLC12A6, PGGT1B, GIN1, MLEC, DCAF11, ERMAP, DHX30, DSCC1, FUBP3, ACIN1, SPAG7, CEP170, KLHDC2, BCL2L11,
ACKR2, CCNB1, SVBP, INPP4A, USP10, PPP2R5A, ZNF18, ATP5PO, PES1, C12orf60, ZDHHC6, ACAA1, TRIM41, ARPIN, TSPAN3, CAST, NUFIP2, SPRTN, FLNC, HMGCS1, LSM11, NIPSNAP1, TAF2, MRPS7, MXD3,
ZMYM4, WIPF2, RAB2A, IRF1, RPAP1, C17orf75, ZNF398, MAPRE2, MKS1, RFC2, CRACR2A, NSMCE2, BMP5, NDUFA11, RIBC1, TSPYL4, SLC44A1, POU2F1, AMBRA1, METTL1, TPM4, DPY19L1, RICTOR, ANKRD17, HEXD,
SLC66A1, UBA3, PRR4, TMCC2, ARFIP2, SASH1, ATG5, LIPT1, MCU, SOCS5, UBR4, NDUFB11, RHOA, SPAG17, SERPING1, ATP2B1, CSNK2A1, CALM1, MRC2, H2AC6, FAM241A, DEAF1, TP53INP1, HBEGF, RMDN1,
TRAP1, VPS37B, CKAP5, BUB1, CBX4, ARL9, ZNF397, CYFIP2, SMURF1, MYLIP, ASS1, CENPN, VPS72, GGCT, EML4, ZBTB38, NGLY1, ABCB10, TLN1, UBE2G2, NDUFB8, KCNK5, SUCO, TRIM37, PSPH,
MCPH1, DENND3, EID2, MIB2, NANS, KATNBL1, ABCA5, RYK, TRAPPC13, TICAM2, VPS8, SAAL1, ZC3H18, ZNF438, AP3B2, SPICE1, ARL6IP1, ARSJ, EHBP1, GOT2, TRMU, SAPCD2, NUDT9, ZDHHC17, CCDC77,
TIMM17B, PGAM2, TTC39A, EIF2AK4, RPLP0, AARS2, DNAJC24, DDX51, DTNB, ETFB, PDSS2, ARPC5L, DHCR7, P2RX4, DPM1, LYN, NUCLEOLIN, FN1, AP2S1, RGS16, NEDD1, TMEM128, STARD5, RNFT2, IMPACT,
MRPS22, HPS4, CYFIP1, ZFYVE26, PPP5D1P, TMEM132B, DLAT, CDC25A, SLC48A1, PTPMT1, MT1E, HBP1, MPPE1, FAH, MEPCE, GTF2B, FASTKD4, SMAD4, SPCS1, ARMC1, RBM4B, PSMA4, KLF2, ZNF248, WAC,
VMP1, ETV3, APOLD1, PPM1B, MIS12, MBLAC2, SIN3B, ZNF460, IGF2R, LAS1L, TDG, PKD2L2, CARS2, APOE, CAMK2G, SMC6, EIF2B1, STYX, CIAO1, SLC35C1, GRSF1, GABARAPL1, EFR3A, TRIM6, ATG12,
CNOT4, GMNN, DCP1A, EIF2B3, AQP11, TYW5, SLC16A1, DNAJC4, RAF1, XKR9, SLC35A3, ADCK5, BRD3OS, CCDC14, WDR4, GEMIN2, SPTAN1, LPXN, ZC3H7A, GPALPP1, URM1, H2AZ2, PPIA, ARSA, TMX1,
ICE1, CES2, TMEM243, PSMB9, TBC1D2, PREX1, VPS33A, UBE2C, TRAPPC14, RNFT1, SFPQ, SEMA4C, LOXL2, RPL8, SNUPN, PCLAF, ZNF837, SMARCB1, CBLL1, RCOR1, RAE1, PTPRF, PPP1R3D, RPL29, TMEM39A,
SIRAL1, ING5, CTCF, KRABD4, SCAMP5, POFUT4, BAP18, BLOC1S2, BSDC1, BPTF, RGL1, NUDT18, MYO1B, ORAI2, EXOSC10, POMP, SMIM14, SFT2D1, HDAC7, C1orf74, FAM111A, ZBED4, NUDT4, TULP4, SLC25A45,
CHURC1, ANAPC15, MIOS, TRNP1, MFSD12, CSMD1, TECPR2, PHC2, PPRC1, KCNAB2, COPS4, RSPH10B, SUPT5H, DKKL1, SAFB2, SPAG16, DHX32, ZBTB45, TET2, PCYOX1, BUB3, NEGR1, MTMR3, CSTPP1, OPRL1,
PNP, DHRS13, GPSM2, RAD17, SYS1, ARL10, PDK1, BRD1, NRDC, ABR, NAT9, PSMD2, ZNF622, SDC1, IFT88, MTCH2, SLC25A35, ENO2, BET1L, RANBP2, CXADR, RP9, ZMAT1, ASDURF, POLR3C,
TMEM184B, WDR19, SYNJ1, NCAPH, ICMT, KPNA1, SUMF2, PIK3C2A, TRAPPC3, COG4, ARMH1, SCAMP2, IFT74, VPS4B, ACADSB, REXO1, HMGN1, TTLL12, CCDC47, INPP5K, PPA2, CHMP3, SRSF10, RUFY1, B4GALT3,
DIS3L, GLE1, ZSCAN5A, MOCS3, EPB41L2, KDM5C, SIM2, ZNF671, BBIP1, ST7L, ARFGAP1, KARS1, NSUN2, TEX10, GNPAT, MAP4K1, FDX2, ARHGAP22, ERG28, BAZ2B, FNDC3A, APMAP, CHAMP1, PIH1D2, GMPPB,
PCF11, TIPIN, RPL27, TUT1, CREBZF, IFRD1, GRPEL2, DALRD3, LIN7C, MTA2, JPH4, PRIMPOL, NUDCD2, SLC25A37, TMEM69, MMAB, VCPKMT, GNB4, MRPS9, GEMIN6, MAP2K5, POU6F1, ZNF572, WDR1, TNC,
RABL3, RANGRF, PIGW, ATG4D, SCAMP3, DEXI, PLEKHF2, FOXJ3, NOL4L, MSX1, ZNF70, CHERP, XRN1, YARS1, PGAP1, LRRC1, SPATA33, RAB26, ZNF449, TZMP1, NIN, FCF1

Transcription factor: MBTPS2 (membrane bound transcription factor peptidase, site 2)
